Organism: Mus musculus
Source: MSigDB 2026.2.Mm, GO biological process

Members (6):
Lcn2, Htra2, Alas1, Cyp1a1, Star, Alad

Gene list: GOBP_RESPONSE_TO_HERBICIDE
response to herbicide
Exact source: GO:0009635
